Organism: Homo sapiens
Source: Probes & Drugs

Targets (5):
- KIT (KIT proto-oncogene, receptor tyrosine kinase): biochemical pActivity 5.17
- FLT4 (fms related receptor tyrosine kinase 4): biochemical pActivity 5.43
- CSF1R (colony stimulating factor 1 receptor): biochemical pActivity 5.55
- FLT3 (fms related receptor tyrosine kinase 3): biochemical pActivity 8.0
- AURKA (aurora kinase A): biochemical pActivity 5.82

Compound: FLT3-IN-1
